DG(20:0/0:0/18:3n3)
Homo sapiens, Harmonizome dataset HMDB Metabolites of Enzymes

Link: http://www.hmdb.ca/metabolites/HMDB56081
Set type: metabolite
Association: protein-metabolite associations by manual literature curation
Measurement: association by literature curation

Genes (108):
AGK, AKAP13, ARAF, ARHGAP29, ARHGAP45, ARHGEF2, ARHGEF28, AWAT1, AWAT2, BRAF, CDC42BPA, CDC42BPB, CDC42BPG, CDIPT, CDS1, CDS2, CEL, CHPT1, CIT, DAGLA, DAGLB, DEF8, DGAT1, DGAT2, DGAT2L6,
DGKA, DGKB, DGKD, DGKE, DGKG, DGKH, DGKI, DGKK, DGKQ, GAL3ST1, GMIP, KSR1, KSR2, LIPC, LIPE, LIPF, LIPG, LPL, MOGAT1, MOGAT2, MOGAT3, MYO9B, PCYT1A, PGS1, PITPNM1,
PLCB1, PLCB2, PLCB3, PLCB4, PLCD1, PLCD3, PLCD4, PLCE1, PLCG1, PLCG2, PLCH1, PLCH2, PLCZ1, PLEKHM1, PLEKHM3, PLPP1, PLPP2, PLPP3, PNLIP, PNLIPRP1, PNLIPRP2, PNLIPRP3, PNPLA2, PNPLA3, PNPLA4,
PRKCA, PRKCB, PRKCD, PRKCE, PRKCG, PRKCH, PRKCI, PRKCQ, PRKCZ, PRKD1, PRKD2, PRKD3, RAF1, RAPGEF2, RASGRP1, RASGRP2, RASGRP4, RASSF1, ROCK1, ROCK2, SGMS1, SGMS2, SLC27A1, STAC3, TNS2,
TRPC3, TRPC6, TRPC7, UNC13A, UNC13B, UNC13C, VAV2, VAV3
